sensitive to trapoxin A
Schizosaccharomyces pombe, PomBase single-locus phenotype annotations

A phenotype observed in the vegetative growth phase of the life cycle in which cells show increased sensitivity to trapoxin A. Cells stop growing (and may die) at a concentration of trapoxin A that allows wild type cells to grow.

Identifier: FYPO:0003705
Synonyms: hypersensitive to trapoxin A; sensitive to trapoxin A during vegetative growth
Parent terms: is a increased sensitivity to chemical during vegetative growth

Genes whose perturbation gives this phenotype (1):
- hos2 (class 1 histone deacetylase Hos2): hos2delta (deletion, cell growth assay) PMID:9781677
